Organism: Escherichia coli K-12
Source: Gene Ontology annotations
Aspect: biological process
Evidence codes: IEP expression pattern

Genes annotated directly (1):
- barA (sensor histidine kinase BarA): acts upstream of or within, IEP PMID:20118252

GO term: response to acetate
Any process that results in a change in state or activity of a cell or an organism (in terms of movement, secretion, enzyme production, gene expression, etc.) as a result of an acetate stimulus.
Identifier: GO:0010034
Parent terms: is a response to oxygen-containing compound
